Gene list: STAGA complex
Species: Homo sapiens
Database: Enrichr library Jensen COMPARTMENTS
Set type: proteins located in a subcellular compartment
Resource: http://compartments.jensenlab.org/

Genes (13):
- TRRAP (transformation/transcription domain associated protein)
- TAF6L (TATA-box binding protein associated factor 6 like)
- ATXN7 (ataxin 7)
- TADA3 (transcriptional adaptor 3)
- SAP130 (Sin3A associated protein 130)
- TAF5L (TATA-box binding protein associated factor 5 like)
- TAF12 (TATA-box binding protein associated factor 12)
- TADA2B (transcriptional adaptor 2B)
- KAT2A (lysine acetyltransferase 2A)
- TADA1 (transcriptional adaptor 1)
- TAF10 (TATA-box binding protein associated factor 10)
- SUPT7L (SPT7 like, STAGA complex subunit gamma)
- SUPT3H (SPT3 homolog, SAGA and STAGA complex component)
